# safb

Organism: Homo sapiens
Source: Harmonizome dataset GeneRIF Biological Term Annotations
Set type: biological term
Association: gene-biological term associations from literature-supported statements describing functions of genes
Measurement: association by literature curation

scaffold attachment factor B. This gene encodes a DNA-binding protein which has high specificity for scaffold or matrix attachment region DNA elements (S/MAR DNA). This protein is thought to be involved in attaching the base of chromatin loops to the nuclear matrix but there is conflicting evidence as to whether this protein is a component of chromatin or a nuclear matrix protein. Scaffold attachment factors are a specific subset of nuclear matrix proteins (NMP) that specifically bind to S/MAR. The encoded protein is thought to serve as a molecular base to assemble a 'transcriptosome complex' in the vicinity of actively transcribed genes. It is involved in the regulation of heat shock protein 27 transcription, can act as an estrogen receptor co-repressor and is a candidate for breast tumorigenesis. This gene is arranged head-to-head with a similar gene whose product has the same functions. Multiple transcript variants encoding different isoforms have been found for this gene.[provided by RefSeq, Jan 2011] (NCBI Entrez Gene Database, 6294)

Genes (4):
SAFB2, SAFB, BARD1, BRCA1
